Organism: Caenorhabditis elegans
Source: Gene Ontology annotations
Aspect: molecular function
Evidence codes: IBA biological aspect of ancestor; ISS sequence or structural similarity

Genes annotated directly (2):
- dph-3 (DPH-type MB domain-containing protein;Diphthamide biosynthesis protein 3): enables, ISS
- frh-1 (Frataxin, mitochondrial): enables, IBA

GO term: iron chaperone activity
Directly binding to and delivering iron ions to a target protein.
Identifier: GO:0034986
Synonyms: iron carrier activity
Parent terms: is a metallochaperone activity
